Disease: Bartter disease type 3
Species: Homo sapiens
Database: Rat Genome Database disease ontology annotations
Description: A Bartter disease that has material basis in homozygous or compound heterozygous mutation in the kidney chloride channel B gene (CLCNKB) on chromosome 1p36.
Identifier: DOID:0110144
Synonyms: BARTS3; Bartter syndrome, classic; Bartter syndrome, type 3
Parent terms: is a Bartter disease
Child terms with annotated genes: Bartter Syndrome Type 3, with Hypocalciuria (1)
Evidence codes: EXP inferred from experiment; IAGP association of genotype and phenotype; ISS sequence or structural similarity

Genes annotated directly (2):
- CLCNKB (chloride voltage-gated channel Kb): EXP from CTD; IAGP from ClinVar; IAGP from OMIM; 16 more
- SLC12A1 (solute carrier family 12 member 1): IAGP from ClinVar PMID:25741868
